263 min post first-cleavage Ce
Caenorhabditis elegans, WormBase development annotations

The time period encompassing the 263rd minute post first cleavage at 20 Centigrade with respect to Sulston's lineage tree.

Identifier: WBls:0000374
Parent terms: is a occurrent; is a C. elegans life stage occurring during gastrulation; part of gastrulating embryo Ce

Genes expressed at this stage: WBPaper00040986 (82):
alr-1 ama-1 attf-4 B0310.2 C25D7.10 C50F7.5 cdc-5L ceh-16 ceh-21 ceh-32 ceh-36 ceh-41 ceh-43 ceh-6 cep-1 cnd-1 dhhc-10 die-1 dpl-1 dpy-31 dsl-1 eef-1A.1 egl-27 egl-5 elt-1
elt-6 eor-1 F16B12.6 F21D5.9 fkh-4 gadr-1 ges-1 glp-1 hlh-16 hlh-26 hlh-3 hnd-1 lin-11 lin-26 lin-32 lin-39 lsy-27 mab-5 madf-10 mep-1 mir-57 mnm-2 moe-3 myrf-2 nfyb-1
nhr-171 nhr-2 nhr-23 nhr-25 nhr-49 nhr-67 nhr-68 nhr-69 nhr-79 pal-1 pbrm-1 pgp-3 pha-4 pros-1 R144.3 rad-54.L2 rbm-26 saeg-2 sdz-28 sma-9 sup-37 swsn-7 T22C8.3 tbx-11 tbx-35
tbx-8 tbx-9 tlp-1 tps-2 unc-130 vab-7 zip-8
